adenylate cyclase-activating dopamine receptor signaling pathway (GO:0007191)
Mus musculus, miEAA, GO Annotations indirect mature

microRNAs (27):
- mmu-miR-466f
- mmu-miR-466i-5p
- mmu-miR-3471
- mmu-let-7d-5p
- mmu-miR-3470b
- mmu-miR-466k
- mmu-miR-3087-3p
- mmu-miR-466l-5p
- mmu-miR-24-3p
- mmu-miR-15a-5p
- mmu-miR-5101
- mmu-miR-324-3p
- mmu-miR-669o-5p
- mmu-miR-339-3p
- mmu-miR-669b-5p
- mmu-miR-34b-5p
- mmu-miR-1971
- mmu-let-7b-5p
- mmu-miR-5125
- mmu-miR-301b-3p
- mmu-miR-19b-3p
- mmu-miR-669c-5p
- mmu-miR-124-3p
- mmu-miR-1981-5p
- mmu-miR-3110-5p
- mmu-miR-1896
- mmu-miR-466d-5p
